regulation of intrinsic apoptotic signaling pathway (GO:2001242)
Rattus norvegicus, miEAA, GO Annotations indirect mature

microRNAs (1):
rno-miR-130b-3p
